Caroli Disease
Homo sapiens, DisGeNET, all sources

UMLS: C0162510
Class: Disease or Syndrome; Congenital Abnormality

Score 0.3 or more (1):
PKHD1

Score 0.1 to 0.3 (2):
ANGPT2 WDR19

Score below 0.1, mostly text-mined (5):
GLI1 PKD1 PLAT PLG GLIS2
